Organism: Caenorhabditis elegans
Source: Gene Ontology annotations
Aspect: molecular function
Evidence codes: EXP inferred from experiment

Complexes and other annotated entities (1):
- GLD-2-GLD-3 complex: enables, EXP PMID:26124149

Further genes annotated to more specific terms (24):
- ama-1
- ego-1
- pri-1 (DNA primase small subunit)
- rpac-19 (putative DNA-directed RNA polymerases I and III subunit RPAC2)
- rpac-40 (DNA-directed RNA polymerases I and III subunit RPAC1)
- rpb-10 (DNA-directed RNA polymerases I, II, and III subunit RPABC5)
- rpb-11
- rpb-12 (DNA-directed RNA polymerases I, II, and III subunit RPABC4)
- rpb-2
- rpb-3
- rpb-5 (DNA-directed RNA polymerases I, II, and III subunit RPABC1)
- rpb-6 (putative DNA-directed RNA polymerases I, II, and III subunit RPABC2)
- rpb-8 (putative DNA-directed RNA polymerases I, II, and III subunit RPABC3)
- rpb-9
- rpc-1
- rpc-11
- rpc-2
- rpoa-1
- rpoa-12
- rpoa-2
- rpom-1
- rrf-2
- rrf-3
- T24C4.5 (DNA primase)

GO term: RNA polymerase activity
Catalysis of the reaction: nucleoside triphosphate + RNA(n) = diphosphate + RNA(n+1); the synthesis of RNA from ribonucleotide triphosphates in the presence of a nucleic acid template.
Identifier: GO:0097747
Parent terms: is a nucleotidyltransferase activity; is a catalytic activity, acting on RNA
Child terms with annotated genes: 5'-3' RNA polymerase activity (24)
